Organism: Homo sapiens
Source: Gene Ontology annotations
Aspect: molecular function
Evidence codes: EXP inferred from experiment; IEA electronic annotation

Genes annotated directly (2):
- AKR1C2 (aldo-keto reductase family 1 member C2): enables, EXP PMID:9716498; IEA
- AKR1C3 (aldo-keto reductase family 1 member C3): enables, EXP PMID:10622721; EXP PMID:15047184; EXP PMID:20036328; IEA

GO term: prostaglandin D2 11-ketoreductase activity
Catalysis of the reaction: prostaglandin D2 + H+ + NADPH = 11-epi-prostaglandin F2alpha + NADP+.
Identifier: GO:0036131
Synonyms: PGD2 11-ketoreductase; prostaglandin 11-keto reductase
Parent terms: is a oxidoreductase activity, acting on the CH-OH group of donors, NAD or NADP as acceptor
